KBTBD7 (Homo sapiens): relations recorded in curated interaction databases

KBTBD7 interacts with ABAT (BIND) [PMID 15383276]; ABT1 (BioGRID) [PMID 33961781]; ADPRH (BIND) [PMID 15383276]; ADSS2 (BIND) [PMID 15383276]; AEBP2 (BioGRID) [PMID 26186194]; AGAP3 (IntAct/BioGRID) [PMID 28514442, 33961781]; ALAS2 (BIND) [PMID 15383276]; ALDH7A1 (IntAct/BioGRID) [PMID 26496610]; ALPL (BIND) [PMID 15383276]; ALX3 (IntAct/BioGRID) [PMID 28514442, 33961781]; ANGPTL7 (IntAct/BioGRID) [PMID 28514442, 33961781]; ANKRD36B (BioGRID) [PMID 33961781]; AP2M1 (IntAct/BioGRID) [PMID 26186194, 28514442, 33961781]; APOBEC3C (BioGRID) [PMID 33961781]; APPBP2 (IntAct/BioGRID) [PMID 26496610]; ARIH1 (IntAct/BioGRID) [PMID 27565346, 28514442, 33961781]; AZU1 (BioGRID) [PMID 33961781]; BARD1 (BIND/IntAct/BioGRID) [PMID 15383276]; BHLHA15 (BioGRID) [PMID 33961781]; BLMH (IntAct/BioGRID/HPRD) [PMID 16189514]; BRSK2 (IntAct/BioGRID) [PMID 20562859]; C8orf33 (IntAct/BioGRID) [PMID 21900206]; CAMSAP2 (IntAct/BioGRID) [PMID 26496610]; CAVIN1 (BioGRID) [PMID 33961781]; CCAR2 (IntAct/BioGRID) [PMID 20562859].
KBTBD7 interacts with CCDC106 (IntAct/BioGRID) [PMID 32296183]; CCT5 (IntAct/BioGRID) [PMID 26496610]; CDC42EP4 (BioGRID) [PMID 33961781]; CDX1 (IntAct/BioGRID) [PMID 28514442, 33961781]; CEP126 (IntAct) [PMID 15383276]; CLEC3A (IntAct/BioGRID) [PMID 28514442, 33961781]; CPT1A (IntAct/BioGRID) [PMID 21988832]; CREG1 (IntAct/BioGRID) [PMID 28514442, 33961781]; CT45A5 (BioGRID) [PMID 33961781]; CTSG (BioGRID) [PMID 33961781]; CUL3 (IntAct/BioGRID) [PMID 20562859, 21145461, 25684205, 28514442, 30190310, 33130828 and 6 more]; CYP2S1 (IntAct/BioGRID) [PMID 28514442, 33961781]; DCAF13 (IntAct/BioGRID) [PMID 28514442, 33961781]; DCUN1D2 (BioGRID) [PMID 33961781]; DDX60 (IntAct) [PMID 30833792]; DENND10 (IntAct/BioGRID) [PMID 26496610]; DGKZ (BioGRID) [PMID 33961781]; DOK4 (IntAct/BioGRID) [PMID 26186194, 28514442, 33961781]; DRD2 (BioGRID) [PMID 32572597]; DUSP23 (IntAct/BioGRID) [PMID 21900206]; EDA (IntAct/BioGRID) [PMID 26186194, 28514442, 33961781]; EGFR (BioGRID) [PMID 28065597]; EIF4B (IntAct/BioGRID) [PMID 20562859]; EMILIN3 (BioGRID) [PMID 33961781]; EPB41L5 (BioGRID) [PMID 33961781].
KBTBD7 interacts with EPS8L1 (BioGRID) [PMID 33961781]; ERC1 (IntAct/BioGRID) [PMID 20562859, 28514442, 33961781]; FAF1 (IntAct/BioGRID) [PMID 18775313]; FBXL17 (IntAct/BioGRID) [PMID 28514442, 30190310, 33961781]; FBXL6 (IntAct/BioGRID) [PMID 26496610]; FGF11 (BioGRID) [PMID 33961781]; FGF12 (BioGRID) [PMID 33961781]; FGF13 (BioGRID) [PMID 33961781]; FGF17 (BioGRID) [PMID 33961781]; FHIP1B (IntAct) [PMID 34882091]; FOS (IntAct/BioGRID) [PMID 25609649]; FOSL2 (IntAct/BioGRID) [PMID 26186194, 28514442, 33961781]; FOXA1 (IntAct/BioGRID) [PMID 25609649]; FOXN3 (IntAct/BioGRID) [PMID 25609649]; GABARAP (IntAct/BioGRID) [PMID 20562859, 25684205]; GABARAPL1 (IntAct/BioGRID) [PMID 20562859, 25416956, 25684205]; GABARAPL2 (IntAct/BioGRID) [PMID 20562859, 21900206, 25684205]; GBF1 (IntAct/BioGRID) [PMID 20562859]; GNLY (BioGRID) [PMID 33961781]; GREM2 (BioGRID) [PMID 33961781]; GRK2 (BioGRID) [PMID 33961781]; GTF3C1 (IntAct/BioGRID) [PMID 20562859]; GTSE1 (IntAct/BioGRID) [PMID 28514442]; H2AC21 (IntAct/BioGRID) [PMID 28514442]; H2BC1 (BioGRID) [PMID 26186194, 33961781].
KBTBD7 interacts with HAP1 (BioGRID) [PMID 15383276]; HGF (BioGRID) [PMID 33961781]; HIVEP1 (IntAct/BioGRID) [PMID 26496610]; HLX (IntAct/BioGRID) [PMID 28514442, 33961781]; HNF4A (BIND) [PMID 14988562]; HOXB6 (BioGRID) [PMID 33961781]; HPSE2 (BioGRID) [PMID 33961781]; HSP90AA1 (BioGRID) [PMID 22939624]; HSP90AB1 (IntAct) [PMID 22939624]; IDH2 (IntAct/BioGRID) [PMID 26496610]; IL17B (BioGRID) [PMID 33961781]; INO80E (BioGRID) [PMID 33961781]; IQGAP1 (IntAct/BioGRID) [PMID 20562859]; JPH4 (IntAct/BioGRID) [PMID 28514442, 33961781]; KBTBD6 (IntAct/BioGRID) [PMID 20562859, 25684205, 26496610, 28514442, 33961781, 33990333]; KBTBD8 (IntAct/BioGRID) [PMID 28514442, 30190310, 33961781]; KIF2A (IntAct/BioGRID) [PMID 28514442, 33961781]; KLF15 (IntAct/BioGRID) [PMID 32296183]; KLHL24 (BioGRID) [PMID 33961781]; KLHL29 (IntAct/BioGRID) [PMID 28514442, 33961781]; L3MBTL2 (IntAct/BioGRID) [PMID 28514442, 33961781]; LLGL1 (IntAct/BioGRID) [PMID 20562859, 24366813, 28514442, 33961781]; LLGL2 (IntAct/BioGRID) [PMID 24366813, 28514442, 33961781]; LMO2 (IntAct/BioGRID) [PMID 28514442, 33961781]; LRIF1 (BIND/BioGRID) [PMID 15383276].
KBTBD7 interacts with LRRC17 (BioGRID) [PMID 33961781]; LTBP1 (IntAct/BioGRID) [PMID 28514442, 33961781]; LYSMD2 (IntAct/BioGRID) [PMID 26496610]; MAP1LC3B (IntAct/BioGRID/HPRD) [PMID 16169070, 20562859, 21900206, 25684205]; MAP1LC3C (IntAct/BioGRID) [PMID 20562859, 25684205]; MAP7 (IntAct/BioGRID) [PMID 28514442, 33961781]; MARCKSL1 (IntAct/BioGRID) [PMID 28514442]; MAST1 (IntAct/BioGRID) [PMID 32707033]; MDK (IntAct/BioGRID) [PMID 28514442, 33961781]; MEOX2 (BioGRID) [PMID 32296183]; METTL15 (IntAct/BioGRID) [PMID 28514442, 33961781]; MRM2 (IntAct/BioGRID) [PMID 28514442, 33961781]; MRPL18 (BioGRID) [PMID 33961781]; MRPL27 (IntAct/BioGRID) [PMID 28514442, 33961781]; MRPL30 (BioGRID) [PMID 33961781]; MRPL34 (IntAct/BioGRID) [PMID 28514442]; MRPL45 (IntAct/BioGRID) [PMID 20562859]; MRPL57 (IntAct/BioGRID) [PMID 28514442, 33961781]; MRPS17 (BioGRID) [PMID 33961781]; MRPS24 (IntAct/BioGRID) [PMID 28514442, 33961781]; MRPS25 (BioGRID) [PMID 33961781]; MRPS26 (IntAct/BioGRID) [PMID 28514442, 33961781]; MRPS27 (BioGRID) [PMID 33961781]; MRPS28 (BioGRID) [PMID 33961781]; MRPS34 (BioGRID) [PMID 33961781].
KBTBD7 interacts with MRPS9 (IntAct/BioGRID) [PMID 28514442]; MTERF4 (IntAct/BioGRID) [PMID 28514442, 33961781]; MTM1 (IntAct/BioGRID) [PMID 20562859]; MTRES1 (BioGRID) [PMID 32877691]; NEDD8 (IntAct/BioGRID) [PMID 21145461]; NFKBIE (IntAct/BioGRID) [PMID 21988832]; NFKBIL1 (BioGRID) [PMID 33961781]; NIFK (BioGRID) [PMID 33961781]; NOG (BioGRID) [PMID 33961781]; NSMAF (IntAct/BioGRID) [PMID 20562859]; NSUN4 (IntAct/BioGRID) [PMID 20562859, 26496610, 28514442, 33961781]; NUMB (IntAct/BioGRID) [PMID 28514442, 33961781]; NUMBL (IntAct/BioGRID) [PMID 28514442, 33961781]; NUP155 (IntAct/BioGRID) [PMID 20562859]; OBSL1 (IntAct/BioGRID) [PMID 20562859, 31343991]; OTUD3 (BioGRID) [PMID 33961781]; PAGE1 (BioGRID) [PMID 33961781]; PARD6B (IntAct/BioGRID) [PMID 26186194, 28514442, 33961781]; PARD6G (BioGRID) [PMID 33961781]; PCMT1 (IntAct/BioGRID) [PMID 26186194, 28514442, 33961781]; PDIA3 (IntAct/BioGRID) [PMID 26496610]; PER1 (IntAct/BioGRID) [PMID 28514442]; PES1 (IntAct/BioGRID) [PMID 28514442, 33961781]; PHC2 (IntAct/BioGRID) [PMID 21516116, 25416956]; PHLDB3 (IntAct/BioGRID) [PMID 28514442].
KBTBD7 interacts with PI4KB (IntAct/BioGRID) [PMID 20562859, 28514442, 33961781]; PIP5K1A (IntAct/BioGRID) [PMID 28514442, 33961781]; PKM (IntAct) [PMID 24606918]; PLCD3 (BioGRID) [PMID 33961781]; PLCD4 (BioGRID) [PMID 33961781]; PLEKHO1 (IntAct/BioGRID) [PMID 28514442]; POLR1E (IntAct/BioGRID) [PMID 28514442, 33961781]; POLRMT (IntAct/BioGRID) [PMID 20562859]; POP7 (IntAct/BioGRID) [PMID 28514442]; PPP1R21 (IntAct/BioGRID) [PMID 28514442, 33961781]; PRKCI (IntAct/BioGRID) [PMID 28514442, 33961781]; PRKCZ (BioGRID) [PMID 33961781]; PSME3 (IntAct/BioGRID) [PMID 32296183]; PXDNL (BioGRID) [PMID 33961781]; RBFA (IntAct/BioGRID) [PMID 20562859, 28514442, 33961781]; RBM26 (IntAct/BioGRID) [PMID 20562859]; RBX1 (BioGRID) [PMID 25684205, 33961781]; RGS2 (IntAct/BioGRID) [PMID 28514442, 33961781]; RPL10 (BioGRID) [PMID 33961781]; RPL34 (IntAct/BioGRID) [PMID 26496610]; RPL36AL (BioGRID) [PMID 33961781]; RPS19BP1 (IntAct/BioGRID) [PMID 28514442, 33961781]; RPUSD4 (BioGRID) [PMID 33961781]; SARNP (IntAct/BioGRID) [PMID 28514442, 33961781]; SCCPDH (BioGRID) [PMID 26186194].
KBTBD7 interacts with SCFD2 (BioGRID) [PMID 33961781]; SFRP4 (BioGRID) [PMID 26186194]; SIRT7 (IntAct/BioGRID) [PMID 26496610]; SLX4 (BioGRID) [PMID 37071664]; SNX33 (IntAct/BioGRID) [PMID 28514442, 33961781]; SOCS4 (BioGRID) [PMID 16169070]; SPTY2D1 (IntAct/BioGRID) [PMID 28514442, 33961781]; SULF2 (IntAct/BioGRID) [PMID 28514442, 33961781]; SURF2 (IntAct/BioGRID) [PMID 26186194, 28514442, 33961781]; TBC1D23 (IntAct/BioGRID) [PMID 28514442]; TEFM (IntAct/BioGRID) [PMID 20562859, 26496610, 28514442, 32877691, 33961781]; TERF2IP (BioGRID) [PMID 34079125]; TFPI2 (BioGRID) [PMID 33961781]; TFPT (BioGRID) [PMID 33961781]; THOC2 (IntAct/BioGRID) [PMID 26496610]; TIAL1 (IntAct/BioGRID) [PMID 26496610]; TIAM1 (BioGRID) [PMID 25684205]; TJP1 (IntAct/BioGRID) [PMID 20562859, 28514442, 33961781]; TJP2 (IntAct/BioGRID) [PMID 20562859, 28514442]; TMEM160 (IntAct/BioGRID) [PMID 20562859, 28514442, 33961781]; TMEM51 (BioGRID) [PMID 26186194]; TNIK (IntAct/BioGRID) [PMID 28514442, 33961781]; TPP2 (IntAct/BioGRID) [PMID 28514442, 33961781]; TRIP12 (IntAct/BioGRID) [PMID 28514442, 33961781]; TSPYL6 (IntAct/BioGRID) [PMID 28514442, 33961781].
KBTBD7 interacts with TSR1 (IntAct/BioGRID) [PMID 28514442, 33961781]; TULP3 (IntAct/BioGRID) [PMID 28514442, 33187986, 33961781]; TXNIP (IntAct/BioGRID) [PMID 28514442, 33961781]; UBE2M (IntAct/BioGRID) [PMID 28514442, 28581483, 33961781]; UBXN1 (IntAct/BioGRID) [PMID 18775313, 33990333]; UBXN7 (IntAct/BioGRID) [PMID 18775313]; VANGL1 (BioGRID) [PMID 20562859, 33990333]; VANGL2 (BioGRID) [PMID 33990333]; VIRMA (BioGRID) [PMID 29507755]; WDR44 (IntAct/BioGRID) [PMID 28514442, 33961781]; ZBTB21 (IntAct/BioGRID) [PMID 28514442, 33961781]; ZBTB33 (IntAct) [PMID 30190310]; ZC3H11A (IntAct/BioGRID) [PMID 28514442, 33961781]; ZFP41 (IntAct/BioGRID) [PMID 26186194, 28514442, 33961781]; ZNF24 (BioGRID) [PMID 20562859]; ZNF3 (IntAct/BioGRID) [PMID 28514442, 33961781]; ZNF414 (IntAct/BioGRID) [PMID 28514442, 33961781]; ZNF524 (BioGRID) [PMID 33961781]; ZNF543 (BioGRID) [PMID 33961781]; ZNF574 (IntAct/BioGRID) [PMID 28514442, 33961781]; ZNF598 (IntAct/BioGRID) [PMID 28514442, 33961781]; ZNF669 (IntAct/BioGRID) [PMID 28514442, 33961781]; ZSCAN21 (BioGRID) [PMID 26496610].